# Naive CD8+ T cell, Bile duct, Cholangiocarcinoma

Organism: Homo sapiens
Source: CellMarker 2.0
Tissue: Bile duct
Condition: Cholangiocarcinoma

Marker genes (10):
- CD3D (CD3 delta subunit of T-cell receptor complex): experiment (PMID 33841428)
- CD69 (CD69 molecule): experiment (PMID 33841428)
- CD8A (CD8 subunit alpha): experiment (PMID 33841428)
- CD8B (CD8 subunit beta): experiment (PMID 33841428)
- GZMA (granzyme A): experiment (PMID 33841428)
- GZMH (granzyme H): experiment (PMID 33841428)
- GZMK (granzyme K): experiment (PMID 33841428)
- IFNG (interferon gamma): experiment (PMID 33841428)
- IL13R: experiment (PMID 33841428)
- PRF7: experiment (PMID 33841428)

Papers: PNOC Expressed by B Cells in Cholangiocarcinoma Was Survival Related and LAIR2 Could Be a T Cell Exhaustion Biomarker in Tumor Microenvironment: Characterization of Immune Microenvironment Combining Single-Cell and Bulk Sequencing Technology. Frontiers in immunology 2021 (PMID 33841428)
